Organism: Homo sapiens
Source: Harmonizome dataset GeneRIF Biological Term Annotations
Set type: biological term
Association: gene-biological term associations from literature-supported statements describing functions of genes
Measurement: association by literature curation

Genes (36):
- CAMP (cathelicidin antimicrobial peptide)
- CD207 (CD207 molecule)
- CD209 (CD209 molecule)
- CHGA (chromogranin A)
- CHI3L1 (chitinase 3 like 1)
- CHIA (chitinase acidic)
- CHIT1 (chitinase 1)
- CLEC6A (C-type lectin domain containing 6A)
- CLEC7A (C-type lectin domain containing 7A)
- COLEC12 (collectin subfamily member 12)
- DEFB1 (defensin beta 1)
- GPS1 (G protein pathway suppressor 1)
- H2BC10 (H2B clustered histone 10)
- H2BC21 (H2B clustered histone 21)
- H2BC4 (H2B clustered histone 4)
- H2BC6 (H2B clustered histone 6)
- H2BC7 (H2B clustered histone 7)
- H2BC8 (H2B clustered histone 8)
- HIF1A (hypoxia inducible factor 1 subunit alpha)
- HSCB (HscB mitochondrial iron-sulfur cluster cochaperone)
- IL17A (interleukin 17A)
- IL1A (interleukin 1 alpha)
- IL23A (interleukin 23 subunit alpha)
- MALT1 (MALT1 paracaspase)
- MUC7 (mucin 7, secreted)
- PI3 (peptidase inhibitor 3)
- PRG2 (proteoglycan 2, pro eosinophil major basic protein)
- RARRES2 (retinoic acid receptor responder 2)
- REL (REL proto-oncogene, NF-kB subunit)
- SENP8 (SUMO peptidase family member, NEDD8 specific)
- SLPI (secretory leukocyte peptidase inhibitor)
- TAC1 (tachykinin precursor 1)
- TLR10 (toll like receptor 10)
- TLR2 (toll like receptor 2)
- TLR4 (toll like receptor 4)
- ZG16 (zymogen granule protein 16)

Gene set: fungi
